Organism: Homo sapiens
Source: miEAA, miRWalk GO mature

microRNAs (36):
hsa-miR-128-3p, hsa-miR-373-3p, hsa-miR-339-5p, hsa-miR-423-3p, hsa-miR-103a-3p, hsa-miR-34a-5p, hsa-miR-182-5p, hsa-miR-744-5p, hsa-miR-30a-5p, hsa-miR-93-3p, hsa-miR-181a-5p, hsa-miR-328-3p, hsa-let-7e, hsa-miR-21-5p, hsa-miR-223-3p, hsa-miR-340-5p, hsa-miR-210-3p, hsa-miR-590-3p, hsa-miR-25-3p, hsa-miR-155-5p, hsa-miR-186-5p, hsa-let-7e-5p, hsa-miR-196a-5p, hsa-miR-615-3p, hsa-miR-197-3p,
hsa-miR-193b-3p, hsa-miR-27a-3p, hsa-miR-149-5p, hsa-miR-16-5p, hsa-miR-101-3p, hsa-miR-1-3p, hsa-miR-320a-3p, hsa-miR-107, hsa-miR-92a-3p, hsa-miR-375-3p, hsa-let-7b-5p

microRNA set: GO0032876 negative regulation of dna endoreduplication
